GO term: positive regulation of attachment of spindle microtubules to kinetochore
Species: Gallus gallus
Database: Gene Ontology annotations
Description: Any process that activates or increases the frequency, rate or extent of the attachment of spindle microtubules to the kinetochore.
Identifier: GO:0051987
Synonyms: up regulation of attachment of spindle microtubules to kinetochore; up-regulation of attachment of spindle microtubules to kinetochore; upregulation of attachment of spindle microtubules to kinetochore
Parent terms: is a positive regulation of chromosome segregation; is a regulation of attachment of spindle microtubules to kinetochore
Regulates: positively regulates attachment of spindle microtubules to kinetochore
Child terms with annotated genes: positive regulation of attachment of mitotic spindle microtubules to kinetochore (3)
Aspect: biological process
Evidence codes: IBA biological aspect of ancestor; IEA electronic annotation

Genes annotated directly (2):
- SIRT2 (sirtuin 2): involved in, IEA
- RCC2 (regulator of chromosome condensation 2): involved in, IBA; IEA

Further genes annotated to more specific terms (3):
- HNRNPU (heterogeneous nuclear ribonucleoprotein U)
- KAT2B (lysine acetyltransferase 2B)
- BECN1 (beclin 1)
